Organism: Homo sapiens
Source: DisGeNET, curated associations
Class: Disease or Syndrome

Associated genes (27):
- THY1 (Thy-1 cell surface antigen): score 0.50; CTD; 1 papers
- TREX1 (three prime repair exonuclease 1): score 0.42; GENOMICS_ENGLAND; 1 papers
- TNF (tumor necrosis factor): score 0.40; CTD; 1 papers
- VEGFA (vascular endothelial growth factor A): score 0.40; CTD; 1 papers
- RPE65 (retinoid isomerohydrolase RPE65): score 0.37; GENOMICS_ENGLAND; 0 papers
- ICAM1 (intercellular adhesion molecule 1): score 0.34; CTD; 1 papers
- SIRT1 (sirtuin 1): score 0.34; CTD; 1 papers
- FZD4 (frizzled class receptor 4): score 0.33; CTD; 1 papers
- MMP9 (matrix metallopeptidase 9): score 0.32; CTD; 1 papers
- NOS2 (nitric oxide synthase 2): score 0.31; CTD; 1 papers
- OCLN (occludin): score 0.31; CTD; 1 papers
- CHAT (choline O-acetyltransferase): score 0.30; CTD; 1 papers
- COL9A1 (collagen type IX alpha 1 chain): score 0.30; CTD; 1 papers
- HMOX1 (heme oxygenase 1): score 0.30; CTD; 1 papers
- IFNA2 (interferon alpha 2): score 0.30; CTD; 1 papers
- MTNR1A (melatonin receptor 1A): score 0.30; CTD; 1 papers
- PDGFB (platelet derived growth factor subunit B): score 0.30; CTD; 1 papers
- PKD2 (polycystin 2, transient receptor potential cation channel): score 0.30; CTD; 1 papers
- PTPRC (protein tyrosine phosphatase receptor type C): score 0.30; CTD; 1 papers
- ATXN1 (ataxin 1): score 0.30; CTD; 1 papers
- TTPA (alpha tocopherol transfer protein): score 0.30; CTD; 1 papers
- VIM (vimentin): score 0.30; CTD; 1 papers
- SDCCAG8 (SHH signaling and ciliogenesis regulator SDCCAG8): score 0.30; CTD; 1 papers
- VSX1 (visual system homeobox 1): score 0.30; CTD; 1 papers
- MIR182 (microRNA 182): score 0.30; CTD; 1 papers
- MIR183 (microRNA 183): score 0.30; CTD; 1 papers
- MIR96 (microRNA 96): score 0.30; CTD; 1 papers

Disease: Retinal Diseases
UMLS: C0035309
